Organism: Danio rerio
Source: Gene Ontology annotations
Aspect: biological process
Evidence codes: IBA biological aspect of ancestor

Genes annotated directly (1):
- tmem181 (transmembrane protein 181): involved in, IBA

GO term: positive regulation of Wnt protein secretion
Any process that activates or increases the frequency, rate or extent of the controlled release of a Wnt protein from a cell.
Identifier: GO:0061357
Parent terms: is a positive regulation of cell communication; is a positive regulation of signaling; is a positive regulation of protein secretion; is a regulation of Wnt protein secretion
Regulates: positively regulates Wnt protein secretion
